Organism: Mus musculus
Source: MSigDB 2026.2.Mm, Mammalian Phenotype Ontology

Members (6):
Chrna4 Gabrb3 Kcna1 Kcna2 Lgi1 S1pr2

Gene set: MP_ABNORMAL_ICTAL_BRAIN_WAVE_PATTERN
any anomaly in the standard pattern of rhythmic and rapid fluctuation of electrical potential between parts of the brain, often visualized on an electroencephalogram (EEG) in the time during epileptic seizure
Exact source: MP:0014625
